Relations of Homo sapiens PROX1 in MSigDB transcription factor motif sets, through Pathway Commons

PROX1 has its expression controlled by CEBPA; FOXF2; FOXO1; FOXO4; FOXQ1; GATA1; HNF1A; HNF4A; IRF1; IRF2; LEF1; MAZ; MECOM; MYOD1; MYOG; NF1; NR3C1; PGR; STAT5B; TCF3; TCF4; VDR; ZEB1; ZHX2.